# xeroderma pigmentosum group G

Organism: Homo sapiens
Source: GenCC gene-disease validity submissions

Genes (1):
- ERCC5 (ERCC excision repair 5, endonuclease): definitive (autosomal recessive, Ambry Genetics); definitive (autosomal recessive, ClinGen) PMID:7951246 PMID:9096355; strong (autosomal recessive, Genomics England PanelApp); strong (autosomal recessive, Labcorp Genetics (formerly Invitae)) PMID:9096355 PMID:11841555; 2 more

Identifier: MONDO:0010216
